Organism: Danio rerio
Source: ZFIN single-gene phenotypes, by affected structure or process
Aspect: zebrafish anatomy

Genes whose perturbation gives this phenotype (5):
- dcc (DCC netrin 1 receptor): (axon protruding into muscle pioneer) WT + MO1-dcc ZDB-PUB-111027-22
- inab (internexin neuronal intermediate filament protein, alpha b): (axon branchiness) b1222Tg; b1224Tg + MO1-inab + MO2-inab ZDB-PUB-140509-10
- notch1a (notch receptor 1a): (increased amount) notch1a<b420/b420> (AB) ZDB-PUB-010813-2
- ntn1a (netrin 1a): (axon increased branchiness) WT + MO2-ntn1a ZDB-PUB-111027-22; (axon protruding into muscle pioneer) WT + MO2-ntn1a ZDB-PUB-111027-22
- wnt11 (wingless-type MMTV integration site family, member 11): (axon mislocalised) ml2Tg + MO3-wnt11 ZDB-PUB-090319-7

Phenotype: VaP motor neuron
A primary motor neuron of the spinal cord. This cell is present in slightly less than half of the trunk hemisegments. Additionally, this cell has at least 2 different fates: it may become a primary motoneuron and arborize in an exclusive muscle territory, or it may die during embryonic development.
Identifier: ZFA:0005181
Synonyms: variable primary motoneuron
Parent terms: is a primary motor neuron
